Organism: Homo sapiens
Source: MSigDB 2026.2.Hs, Human Phenotype Ontology

Members (9):
ANKRD11, BMP2, BMPR1B, GDF5, HOXA13, HOXD13, PTRH2, TGDS, TOP2B

Gene list: HP_ULNAR_DEVIATION_OF_THE_2ND_FINGER
Ulnar deviation of the 2nd finger. Displacement of the 2nd (index) finger towards the ulnar side. [https://orcid.org/0000-0002-0736-9199]
Exact source: HP:0009464
